Organism: Homo sapiens
Source: Harmonizome dataset GO Cellular Component Annotations 2015
Set type: cellular component

Genes (3):
DLAT, PDK1, PDK2

Gene list: mitochondrial pyruvate dehydrogenase complex
Complex that carries out the oxidative decarboxylation of pyruvate to form acetyl-CoA in eukaryotes; includes subunits possessing three catalytic activities: pyruvate dehydrogenase (E1), dihydrolipoamide S-acetyltransferase (E2), and dihydrolipoamide dehydrogenase (E3). The This Eukaryotic form usually contains more subunits than its bacterial counterpart; for example, one known complex contains 30 E1 dimers, 60 E2 monomers, and 6 E3 dimers as well as a few copies of pyruvate dehydrogenase kinase and pyruvate dehydrogenase phosphatase. (Gene Ontology, GO_0005967)
Link: http://amigo.geneontology.org/amigo/term/GO:0005967
